positive regulation of oxidative phosphorylation uncoupler activity
Danio rerio, Gene Ontology annotations

Any process that activates or increases the frequency, rate or extent of oxidative phosphorylation uncoupler activity.

Identifier: GO:2000277
Parent terms: is a regulation of transmembrane transporter activity; is a positive regulation of transporter activity
Aspect: biological process
Evidence codes: ISS sequence or structural similarity

Genes annotated directly (1):
- park7 (parkinson protein 7): involved in, ISS
